# post-transcriptional gene silencing

Organism: Caenorhabditis elegans
Source: Gene Ontology annotations
Aspect: biological process
Evidence codes: IMP mutant phenotype

The inactivation of gene expression that occurs after transcription.

Genes annotated directly (2):
- mut-7 (Exonuclease mut-7): involved in, IMP PMID:10535731
- rde-2 (CABIT domain-containing protein;SH2 domain-containing protein): involved in, IMP PMID:10535731

Further genes annotated to more specific terms (72):
abt-1 alg-1 alg-2 alg-3 alg-4 alg-5 ccf-1 csr-1 D1007.20 drh-1 drh-3 ego-1 eif-6 elb-1 ergo-1 eri-1 gfl-1 haf-2 haf-6 haf-9 hrde-1 mir-242 mir-244 mir-251 mir-254
mir-255 mir-35 mir-359 mir-46 mir-53 mir-60 mir-62 mir-77 mir-788 mir-79 mir-81 mir-86 mrp-1 mut-14 mut-16 ncbp-1 ncbp-2 nrde-1 nrde-2 nrde-3 nrde-4 pgp-11 pgp-4 ppw-1 ppw-2
prg-1 rde-1 rde-3 rde-4 sago-1 sago-2 sid-1 sid-2 sid-3 sid-5 smg-2 smg-5 smg-6 T09B4.14 tsn-1 wago-1 wago-10 wago-4 wago-5 wht-1 Y43F8C.11 zfp-1

Identifier: GO:0016441
Synonyms: posttranscriptional gene silencing; PTGS
Parent terms: is a post-transcriptional regulation of gene expression; is a negative regulation of gene expression
Child terms with annotated genes: regulatory ncRNA-mediated post-transcriptional gene silencing (73); target-directed miRNA degradation (1)
